# Adrenal Gland Neoplasms

Organism: Homo sapiens
Source: DisGeNET, all sources
Class: Neoplastic Process

Score 0.3 or more (11):
- TP53 (tumor protein p53)
- CTNNB1 (catenin beta 1)
- GNAS (GNAS complex locus)
- CDC42 (cell division cycle 42)
- CDKN2A (cyclin dependent kinase inhibitor 2A)
- GNRH1 (gonadotropin releasing hormone 1)
- GNRHR (gonadotropin releasing hormone receptor)
- PRKACA (protein kinase cAMP-activated catalytic subunit alpha)
- PTGS2 (prostaglandin-endoperoxide synthase 2)
- RB1 (RB transcriptional corepressor 1)
- TSHR (thyroid stimulating hormone receptor)

Score 0.1 to 0.3 (1):
MEN1

Score below 0.1, mostly text-mined (82):
AGTR1 CYP11B2 IGF2 MC2R POMC PGR-AS1 ATM CYP19A1 PRKAR1A REN SLC33A1 SMUG1 AGT AGTR2 BCL2 CYP21A2 HSD11B1 RET SST STAR GHS PDE11A ACACA NR0B1 ATP2B3
AVPR2 CD44 CDKN1C CGA CGB3 CYP11B1 CYP17A1 DHCR24 FOLH1 FSHR NR5A1 GATA4 GH1 NR3C1 HCRT HSP90AA1 HSPD1 HTC2 IGF1 IGFBP1 IGFBP2 KCNJ5 LEP LEPR LHCGR
CYP4F3 MCL1 MSH2 MYC NF1 PCP4 PIK3CA PMCH PRKACB SDHB SDHD SSTR1 SSTR2 SULT2A1 SYP PDE8B AIP PTTG1 ADIPOQ CHST3 BMS1 RAMP3 UTS2 GDE1 CYP2W1
ADM2 CGB5 CGB8 UCN3 PRINS H19-ICR LOC110806263

UMLS: C0001624
